# epilepsy, temporal lobe

Organism: Homo sapiens
Source: Harmonizome dataset GAD Gene-Disease Associations
Set type: disease
Association: gene-disease associations curated from genetic association studies
Measurement: genetic association by data aggregation from genome-wide association and other genetic association studies

Genes (11):
ABCB1 APOE GABBR1 GABRB1 HTR1A HTR1B HTR2C IL1B MAOA PDYN SLC6A4
